Compound: WZ4002
Species: Homo sapiens
Database: DGIdb

Targets (7):
- MAPK1 (mitogen-activated protein kinase 1): CIViC
- NUAK1 (NUAK family kinase 1): inhibitor; GuideToPharmacology
- BTK (Bruton tyrosine kinase): inhibitor; GuideToPharmacology
- EGFR (epidermal growth factor receptor): inhibitor; GuideToPharmacology
- ITK (IL2 inducible T cell kinase): inhibitor; GuideToPharmacology
- ERBB4 (erb-b2 receptor tyrosine kinase 4): inhibitor; GuideToPharmacology
- BLK (BLK proto-oncogene, Src family tyrosine kinase): inhibitor; GuideToPharmacology
